Disease: bile duct disease
Species: Saccharomyces cerevisiae S288C
Database: Alliance of Genome Resources disease annotations
Description: A biliary tract disease located in one or more bile ducts.
Identifier: DOID:4138
Synonyms: bile duct diseases; bile duct disorder; disorder of bile duct
Parent terms: is a biliary tract disease
Child terms with annotated genes: cholestasis (50); biliary atresia (2); common bile duct disease (2); fascioliasis (2); Bile Duct Neoplasms (31); cholangitis (1)
Evidence codes: IEA electronic annotation

Associated genes (3):
- IDP2 (isocitrate dehydrogenase (NADP(+)) IDP2): implicated via orthology, IEA based on IDH1 (Hsa)
- IDP3 (isocitrate dehydrogenase (NADP(+)) IDP3): implicated via orthology, IEA based on IDH1 (Hsa)
- IDP1 (isocitrate dehydrogenase (NADP(+)) IDP1): implicated via orthology, IEA based on IDH1 (Hsa)

Further genes annotated to more specific terms (77):
ABF2, AGC1, ALT1, ALT2, AQY1, ARG3, BCK1, BCS1, BOR1, BPT1, CAR1, CMK1, CMK2, CMP2, CNA1, CPR1, CPR3, CRM1, CTA1, CTF4, CTT1, CYC1, CYC7, DNF1, DNF2,
ECM38, ERG13, ERG24, FOL2, GAT1, GCY1, GDH1, GDH3, GPH1, GRE3, GZF3, HDA1, HMX1, HOS2, HSC82, HSP82, MET12, MET13, MEU1, MGT1, MUP1, MYO2, MYO4, NSP1, OGG1,
OSH2, OSH3, PDC2, PEP4, PHO8, POL30, POX1, PXA1, RHO1, RSC1, RSC2, SFA1, SHE4, SNF1, SOD2, STE6, SWH1, TEP1, UTP4, VPS30, VPS33, YCF1, YJR096W, YOL075C, YPK3,
YPR1, ZWF1
